# KARPAS-299

Organism: Homo sapiens
Source: Enrichr library DepMap CRISPR GeneDependency CellLines 2023
Set type: genes whose CRISPR knockout reduces the fitness of a cancer cell line
Resource: https://depmap.org/

Genes (485):
AARS2, ADAT3, ADRM1, ADSS2, AGAP9, AHR, AIFM1, AK2, ALDH18A1, ALDOC, ALG10B, ANAPC13, ANKRD52, APH1A, ARHGAP11A, ARL10, ARL8B, ASB3, ASCC3, ASPM, ATG9A, ATIC, ATP1B3, ATP5MG, ATP5PF,
ATP5PO, ATXN10, ATXN7L3, AZIN1, BAP1, BARD1, BATF3, BCL6, BET1, BICRA, BLM, BLTP2, BRAP, BRD2, BRD9, BRMS1, BRPF1, C18ORF21, C1orf56, C1QBP, C2orf68, C9orf78, CAD, CBFB, CBLL1,
CCDC12, CCDC43, CCDC6, CCDC9, CCND3, CCNT1, CD276, CD2BP2, CDC42SE1, CDIN1, CDK5RAP2, CEP295, CEP350, CEP55, CEP85, CEPT1, CFDP1, CHIC2, CHKA, CIT, CITED2, CITED4, CKAP2L, CKS2, CLDN6,
CLPB, CMC1, CMIP, CNIH4, CNOT11, CNOT9, COA5, COG4, COG6, COP1, COQ2, CORO6, COX10, COX4I1, COX5B, COX6B1, COX6C, CPAP, CRIPT, CRX, CSDE1, CSTF2, CTDSPL2, CUL2, CWC25,
CWF19L1, CYB5B, CYC1, DARS2, DCAF15, DET1, DHODH, DHX35, DICER1, DIDO1, DLD, DLST, DNAAF5, DNAJA1, DNAJB6, DNLZ, DPP9, DPY30, DROSHA, DUXA, EDC4, EEFSEC, EGLN1, EHMT2, EIF3L,
EIF4E2, EIF5AL1, EIF5B, ELAVL1, ELOF1, EP300, EPOP, FADD, FAF2, FAM168A, FAR1, FBXO42, FCHO1, FDX1, FH, FLII, FOSL2, FOXK1, FPGS, G6PD, GAB2, GABPB2, GART, GATAD2A, GATC,
GCLC, GCN1, GCSH, GFM1, GJA3, GLRX3, GLS, GOLGA8N, GOLGA8R, GON4L, GOT2, GPATCH1, GRK2, H2BC18, H3-3B, H3-4, H4C1, HAX1, HDAC1, HEATR3, HEMK2, HJV, HLA-C, HNRNPA1, HNRNPA1L2,
HSBP1, HSF1, HTRA2, HUS1, ID2, IDH3A, IKBKG, IKZF1, IMMT, IMPDH2, INTS10, INTS13, INTS14, INTS15, IPO5, IPPK, IRF2BP1, IRF4, ISCA1, ISYNA1, ITPK1, JMJD6, JTB, JUNB, KEAP1,
KIAA2013, KIF14, KMT2C, KNTC1, KRTAP4-9, KRTAP5-3, KRTAP9-6, LAGE3, LAMTOR1, LAMTOR4, LDLR, LENG1, LENG8, LGALS9, LIAS, LIPT1, LSM12, LST1, LZTR1, MALL, MAP3K7, MBNL1, MBTD1, MED10, MED15,
MED19, MED24, MED25, MED7, MGAT1, MICOS10, MINDY1, MIOS, MON2, MRPL12, MRPL14, MRPL17, MRPL20, MRPL28, MRPL58, MRPL9, MRPS15, MRPS18B, MRPS26, MRPS30, MSI2, MTA2, MTHFD1, MTX2, MUS81,
MYB, MYBL2, NAA30, NAMPT, NASP, NBPF3, NCDN, NDE1, NDUFA13, NDUFA2, NDUFA3, NDUFA5, NDUFA6, NDUFA8, NDUFAF3, NDUFAF4, NDUFAF7, NDUFB4, NDUFB8, NDUFS2, NDUFV1, NFIL3, NFKB2, NFKBIA, NFRKB,
NFYA, NIPBL, NMNAT1, NOAZFP, NPEPPS, NSMCE2, NSMCE4A, NSRP1, NUTM2A, ODAD1, OGFR, OR4K1, OR8A1, PAN2, PAPOLA, PBX2, PCNT, PCYT2, PDCD5, PDSS1, PDXDC1, PDZK1, PEX12, PFAS, PGM3,
PHF12, PIGS, PIK3CA, PIK3R4, PITRM1, PMM2, PNISR, POGZ, POLQ, POLR1G, POM121, POU2F1, PPP6C, PPP6R3, PRCC, PRDM10, PRDX2, PRPF39, PRUNE1, PSMG1, PSPC1, PSTK, PTBP1, PTMS, PTPN1,
PTPN2, PTPN20, PYURF, RAB7A, RASA2, RASA4, RB1CC1, RBIS, RBM33, RBP3, RBSN, RCOR1, REV3L, RFK, RGP1, RGPD4, RHBDF1, RHOA, RILP, RING1, RIPK1, RNF123, RNF31, RNF40, RORC,
RPP25L, RPS6KA1, RPS6KB1, RRAD, RRAGA, RRAGC, RSRC2, RTRAF, RTTN, RUNX2, SBNO2, SCNM1, SDHA, SDHB, SEPHS2, SEPSECS, SERF2, SETD1B, SH3BP5L, SH3GL1, SHC1, SHLD2, SINHCAF, SLC1A5, SLC20A1,
SLC25A38, SLC25A5, SLC38A2, SLC3A2, SLC4A7, SLC5A3, SLC7A1, SLC7A5, SLIRP, SLMAP, SMARCA4, SMARCD1, SNAP29, SNRNP48, SOS1, SP110, SP2, SPAG5, SPNS1, SPPL2A, SREK1, STAT3, STK40, STN1, STT3B,
STUB1, SUPT20H, SUPT7L, SVBP, TACC3, TADA1, TADA2B, TADA3, TAF13, TAF1D, TAF3, TAF4, TAF5L, TAF6L, TAFAZZIN, TBL1XR1, TCERG1, TEFM, TFAP4, TFPT, THAP5, TIMM8A, TIPARP, TLCD1, TMEM167A,
TMEM41B, TMX2, TNFAIP3, TOX4, TPRKB, TRAF2, TRAF3, TRAPPC13, TRMT10C, TRMT61A, TRNAU1AP, TSEN34, TSPYL5, TUBB4B, TXNDC17, TXNRD1, UBALD2, UBE2V1, UBIAD1, UCHL5, UMPS, UNC50, UQCR10, UQCR11, UQCRB,
UQCRQ, UROS, USE1, USP24, UTP14A, UVRAG, VPS16, VPS26A, VPS39, VPS52, VPS53, VPS54, WAC, WAPL, WASHC2C, WASHC3, WDR48, WDR59, WDR73, WSB1, YME1L1, YTHDF2, ZBTB1, ZBTB7A, ZC3H13,
ZC3H7A, ZFC3H1, ZFP69, ZNF143, ZNF284, ZNF593, ZNF730, ZNF91, ZNHIT1, ZRANB2
